Organism: Mus musculus
Source: Enrichr library Allen Brain Atlas 10x scRNA 2021
Set type: marker genes of a cell type
Resource: https://portal.brain-map.org/

Up-regulated or higher (6):
- Gng12 (guanine nucleotide binding protein (G protein), gamma 12)
- Hivep1 (human immunodeficiency virus type I enhancer binding protein 1)
- Cdh18 (cadherin 18)
- Rnf180 (ring finger protein 180)
- Cxxc4 (CXXC finger 4)
- Oprm1 (opioid receptor, mu 1)

Down-regulated or lower (39):
A230006K03Rik, Amph, Cacna1c, Cap2, Chrm3, Cwc15, Dpp6, Gm10684, Grik2, H2bc27, Hycc2, Il1rapl1, Kcnb2, Kcnq5, Lrrtm4, Magi1, Mblac2, Mir9-2hg, Mtus2, Pde4dip, Rab3c, Rapgef4, Rasal2, Rasgrf1, Rere,
Rev1, Rrn3, Rtl8a, Scn2b, Slc2a13, Sntg1, Stau2, Syne1, Tafa5, Tceal3, Tmem132b, Trim9, Zeb2, Zfp398

Gene list: Mouse 354 NP PPP
